GO0065004 protein dna complex assembly
Homo sapiens, miEAA, miRWalk GO mature

microRNAs (29):
hsa-miR-615-3p, hsa-miR-204-5p, hsa-let-7b-5p, hsa-miR-148b-3p, hsa-miR-150-5p, hsa-miR-193b-3p, hsa-miR-149-5p, hsa-miR-30a-3p, hsa-miR-140-5p, hsa-miR-130b-5p, hsa-miR-23b-3p, hsa-miR-9-5p, hsa-miR-19b-3p, hsa-let-7e-5p, hsa-miR-130b-3p, hsa-miR-200b-3p, hsa-miR-26b-5p, hsa-miR-181a-5p, hsa-miR-25-3p, hsa-miR-181d-5p, hsa-miR-194-5p, hsa-miR-200c-3p, hsa-miR-429, hsa-miR-30c-5p, hsa-miR-374a-5p,
hsa-miR-92a-3p, hsa-miR-182-5p, hsa-miR-181b-5p, hsa-miR-128-3p
